microRNA set: LRRCC1
Species: Homo sapiens
Database: miEAA, NPInter mature

microRNAs (15):
hsa-miR-10b-3p, hsa-miR-136-3p, hsa-miR-140-3p, hsa-miR-148b-3p, hsa-miR-154-3p, hsa-miR-2116-3p, hsa-miR-22-3p, hsa-miR-299-3p, hsa-miR-3168, hsa-miR-32-3p, hsa-miR-4277, hsa-miR-4330, hsa-miR-554, hsa-miR-601, hsa-miR-876-3p
